endothelial cell activation
Homo sapiens, Harmonizome dataset GO Biological Process Annotations

The change in morphology and behavior of an endothelial cell resulting from exposure to a cytokine, chemokine, cellular ligand, or soluble factor. (Gene Ontology, GO_0042118)

Link: http://amigo.geneontology.org/amigo/term/GO:0042118
Set type: biological process
Association: gene-biological process associations from curated gene annotations
Measurement: association by literature curation

Genes (9):
APOLD1, BMPER, CXCL10, FOXP1, HOXA9, P2RX4, PRMT5, SMAD4, TGFBR1
